GO term: epidermal cell differentiation
Species: Caenorhabditis elegans
Database: Gene Ontology annotations
Description: The process in which a relatively unspecialized cell acquires specialized features of an epidermal cell, any of the cells making up the epidermis.
Identifier: GO:0009913
Parent terms: is a epithelial cell differentiation; part of epidermis development
Child terms with annotated genes: epidermal cell fate specification (7)
Aspect: biological process
Evidence codes: IBA biological aspect of ancestor

Genes annotated directly (1):
- lin-48 (Transcription factor ovo-like homolog lin-48): involved in, IBA

Further genes annotated to more specific terms (7):
- ceh-16 (Homeobox protein engrailed-like ceh-16)
- elt-1 (GATA-type domain-containing protein;Transcription factor elt-1)
- lin-22 (Helix-loop-helix protein lin-22)
- lin-41 (Protein lin-41)
- pax-3 (Paired box protein 3 homolog)
- ref-1 (Regulator of fusion ref-1)
- ztf-6 (Zinc finger protein ztf-6)
